ectoplasm (GO:0043265)
Homo sapiens, miEAA, GO Annotations indirect mature

microRNAs (8):
hsa-let-7b-5p, hsa-miR-4423-3p, hsa-miR-4436b-5p, hsa-miR-4659a-3p, hsa-miR-4659b-3p, hsa-miR-6509-3p, hsa-miR-6794-3p, hsa-miR-6875-3p
